microRNA set: positive regulation of polyamine transmembrane transport
Species: Homo sapiens
Database: miEAA, miRPathDB GO Biological process mature

microRNAs (1):
- hsa-miR-30d-5p
